TIR domain binding (GO:0070976)
Mus musculus, miEAA, GO Annotations indirect mature

microRNAs (25):
- mmu-miR-1187
- mmu-miR-1198-5p
- mmu-miR-124-3p
- mmu-miR-150-5p
- mmu-miR-203-3p
- mmu-miR-297b-3p
- mmu-miR-31-5p
- mmu-miR-329-3p
- mmu-miR-362-3p
- mmu-miR-466a-3p
- mmu-miR-466a-5p
- mmu-miR-466d-3p
- mmu-miR-466d-5p
- mmu-miR-466e-3p
- mmu-miR-466e-5p
- mmu-miR-466i-3p
- mmu-miR-466i-5p
- mmu-miR-466k
- mmu-miR-466l-5p
- mmu-miR-466p-5p
- mmu-miR-467f
- mmu-miR-467g
- mmu-miR-489-3p
- mmu-miR-511-3p
- mmu-miR-669f-3p
